protein histidine phosphatase activity
Drosophila melanogaster, Gene Ontology annotations

Catalysis of the reaction: protein histidine phosphate + H2O = protein histidine + phosphate.

Identifier: GO:0101006
Parent terms: is a phosphoprotein phosphatase activity; is a hydrolase activity, acting on phosphorus-nitrogen bonds
Aspect: molecular function
Evidence codes: IBA biological aspect of ancestor

Genes annotated directly: enables, IBA (4):
janA, CG18662, janB, ocn
